# Deafness craniofacial syndrome

Organism: Homo sapiens
Source: Enrichr library Rare Diseases GeneRIF ARCHS4 Predictions
Set type: genes associated with a disease
Resource: https://www.ncbi.nlm.nih.gov/gene/about-generif

Genes (200):
ACIN1, ADGRL1, AFDN, AGO1, AIF1L, ANKRD11, ANKRD17, ARID1A, ARID3B, ATXN2L, BCL9, BRD2, CAD, CBS, CBX1, CBX2, CDC25A, CDT1, CECR2, CELSR3, CENPV, CHAF1A, CHD4, CHERP, CHTF18,
CKAP5, CKB, CNOT3, CPSF7, CSNK1E, CTB-50L17.10, DDX11, DDX17, DHFR, DHX30, DHX34, EEF2, EHMT1, EHMT2, EIF3A, EP300, EP400, ESPL1, FANCI, FBXL19, FOXRED2, FUBP1, FUS, GATAD2A, GCN1,
GLI3, GREB1L, HCFC1, HIC2, HIP1, HNRNPA0, HNRNPA1, HNRNPA2B1, HNRNPA3, HNRNPAB, HNRNPD, HNRNPL, HNRNPU, HNRNPUL1, HUWE1, IGF2BP1, IGF2BP3, ILF3, INCENP, INTS3, IPO5, IRS4, KDM1A, KDM2B, KDM3B,
KDM5C, KHDRBS1, KHSRP, KMT2A, KMT2B, KNOP1, KPNB1, LARP1, LIG3, LIN28A, LLNLR-304A6.2, LMNB1, LMNB2, LOC102724560, LRRN1, MAZ, MCM2, MCM3AP, MCM4, MCM7, MDC1, MDN1, MKI67, MTA1, MTOR,
MYBBP1A, MYBL2, MYH10, NASP, NONO, NSD1, NSD2, NUP205, ORC1, PARP1, PDCD11, PELP1, PFAS, PKD1P6, PLEKHG4B, POLD1, POLE, POU2F1, PRKDC, PRR12, PRRC2A, PRRC2B, PTBP1, PTOV1, PTPRS,
PUS1, RAC3, RAD54L, RBM15B, RCC2, RCOR2, RNF40, RP6-24A23.6, RRP1B, SAE1, SALL2, SEMA6A, SEPHS1, SERBP1, SETD1A, SF3A2, SF3B3, SFPQ, SFSWAP, SLC16A1, SMARCA4, SMARCC1, SMARCC2, SMARCD1, SMC1A,
SMC4, SMO, SMPD4, SNAPC4, SNRNP200, SOX12, SPEN, SPINDOC, SRCAP, SRRM1, SRRM2, SSRP1, STRN4, SUGP2, SYMPK, SYNGAP1, TCERG1, TCF20, TCF3, TCF7L1, TENM3, TET1, TICRR, TIMELESS, TLE1,
TNRC6A, TONSL, TRIM24, TRIM28, TRIM71, TRRAP, U2AF2, UBE2O, URB1, URB2, VANGL2, WDR62, WDR90, XPO1, XPO5, XRCC2, YLPM1, ZBTB12, ZC3H13, ZIC5, ZMYND19, ZNF445, ZNF507, ZNF598, ZNF608
